Organism: Saccharomyces cerevisiae S288C
Source: Saccharomyces Genome Database phenotype annotations

Genes whose perturbation gives this phenotype (2):
- SMN1 (Smn1p): overexpression, classical genetics, reduction in the levels of AMP relative to wt cells PMID:35123996
- YSA1 (ADP-ribose diphosphatase): null, classical genetics, 22% decrease relative to wildtype PMID:19251690

Phenotype: chemical compound accumulation: decreased (adenosine 5'-monophosphate)
Parent terms: is a chemical compound accumulation: decreased
